Organism: Schizosaccharomyces pombe
Source: PomBase single-locus phenotype annotations

Genes whose perturbation gives this phenotype (8):
- swi6 (heterochromatin (HP1) family chromodomain protein Swi6): swi6delta (deletion, cell growth assay) PMID:18354497
- cut9 (anaphase-promoting complex TPR lobe subcomplex subunit Cut9/Apc6): cut9-665 (amino_acid_mutation, Not assayed or wild type, Other) PMID:19117951
- ubc15 (ubiquitin-conjugating enzyme Ubc15): ubc15+ (wild_type, Overexpression, reporter gene assay) PMID:12417737
- rhp6 (ubiquitin-conjugating enzyme E2 2): rhp6+ (wild_type, Overexpression, reporter gene assay) PMID:12417737; sng1-1 (unknown, Not assayed or wild type, gel electrophoresis) PMID:12511578
- epe1 (Jmjc domain-containing protein Epe1): epe1delta (deletion, cell growth assay) PMID:17948055
- clr4 (histone lysine H3-K9 methyltransferase (Suv39) Clr4): clr4delta (deletion, cell growth assay) PMID:18354497
- mcl1 (DNA polymerase alpha accessory factor Mcl1): mcl1-4 (fusion_or_chimera, Not assayed or wild type, reporter gene assay) PMID:38285941; mcl1-4 (fusion_or_chimera, Not assayed or wild type, Chromatin immunoprecipitation experiment) PMID:38285941
- cut4 (anaphase-promoting complex platform subcomplex scaffold subunit Apc1): cut4- (unknown, Not assayed or wild type, Other) PMID:19117951; cut4-553 (unknown, Not assayed or wild type, Other) PMID:19117951

Further genes annotated to more specific terms (104):
abo1, ago1, alp14, amo1, ani1, apl5, arb1, asf1, atf1, bqt4, caf1, ccr4, cdc22, cdt2, chp1, chp2, cid14, clr1, clr2, clr3, csn1, csn2, cul4, dcr1, ddb1,
dhm1, dhm2, dis3, dpb3, eri1, fft3, gad8, grc3, hal3, hht1, hht2, hht3, hip1, hip3, hip4, hos2, hrp1, hsp90, lem2, lid2, lsd1, lsd2, man1, mcm2, meu6,
mit1, mot2, mrc1, msc1, mst2, mto1, mtr4, nse5, nup124, nup40, nup60, nup61, paf1, pcf1, pcf2, pcf3, pcr1, pds5, pli1, pob3, pof3, pol1, pst1, raf1, raf2,
rdp1, rik1, rix1, rpl2102, rpl39, rpl502, rpn10, rsc1, set1, set3, shd1, sin1, sir2, slm9, slx8, snf5, snf59, spc34, spt16, spt6, ste20, sty1, swi1, swi3, tas3,
tor1, ubc4, wis1, yap18

Phenotype: abnormal chromatin silencing at silent mating-type cassette
A transcription regulation phenotype observed in the vegetative growth phase of the life cycle in which chromatin silencing at the silent mating-type cassettes is abnormal. Chromatin silencing is the observed effect of processes that repress transcription in a region of the genome that is normally assembled into heterochromatin.
Identifier: FYPO:0000156
Synonyms: abnormal chromatin silencing at mating-type region heterochromatin; abnormal chromatin silencing at silent mating-type cassette during vegetative growth
Parent terms: is a abnormal chromatin silencing
Child terms with annotated genes: decreased chromatin silencing at silent mating-type cassette (98); increased chromatin silencing at silent mating-type cassette (12); abolished chromatin silencing at silent mating-type cassette (17)
